PI16+ Fibroblast Cell Of bladder - Urinary Bladder
Homo sapiens, Enrichr library HuBMAP ASCTplusB augmented 2022

Set type: marker genes of a cell type
Resource: https://hubmapconsortium.github.io/ccf-asct-reporter/

Genes (103):
- ABCC9 (ATP binding cassette subfamily C member 9)
- ACKR1 (atypical chemokine receptor 1 (Duffy blood group))
- ADCYAP1 (adenylate cyclase activating polypeptide 1)
- ADH1B (alcohol dehydrogenase 1B (class I), beta polypeptide)
- AGTR2 (angiotensin II receptor type 2)
- AP000857.2
- ASB5 (ankyrin repeat and SOCS box containing 5)
- ASPN (asporin)
- BMP5 (bone morphogenetic protein 5)
- C1QA (complement C1q A chain)
- C1QB (complement C1q B chain)
- C1QC (complement C1q C chain)
- CACNA1S (calcium voltage-gated channel subunit alpha1 S)
- CASQ2 (calsequestrin 2)
- CBLN4 (cerebellin 4 precursor)
- CCL21 (C-C motif chemokine ligand 21)
- CD1C (CD1c molecule)
- CD34 (CD34 molecule)
- CD93 (CD93 molecule)
- CDH19 (cadherin 19)
- CHRM2 (cholinergic receptor muscarinic 2)
- CILP (cartilage intermediate layer protein)
- CLEC14A (C-type lectin domain containing 14A)
- CLEC3B (C-type lectin domain family 3 member B)
- CNTN6 (contactin 6)
- CNTNAP4 (contactin associated protein family member 4)
- COL3A1 (collagen type III alpha 1 chain)
- COL6A6 (collagen type VI alpha 6 chain)
- COLEC12 (collectin subfamily member 12)
- CSF2RB (colony stimulating factor 2 receptor subunit beta)
- CTD-2265D6.2
- CTSG (cathepsin G)
- DCN (decorin)
- DPT (dermatopontin)
- ELN (elastin)
- F13A1 (coagulation factor XIII A chain)
- FAM107A (family with sequence similarity 107 member A)
- FGF10 (fibroblast growth factor 10)
- FGF6 (fibroblast growth factor 6)
- FGF9 (fibroblast growth factor 9)
- FIBIN (fin bud initiation factor homolog)
- FMOD (fibromodulin)
- FOLR2 (folate receptor beta)
- GIMAP5 (GTPase, IMAP family member 5)
- GIMAP6 (GTPase, IMAP family member 6)
- GIMAP8 (GTPase, IMAP family member 8)
- HBB (hemoglobin subunit beta)
- HPGDS (hematopoietic prostaglandin D synthase)
- IL1RAPL1 (interleukin 1 receptor accessory protein like 1)
- KCNA1 (potassium voltage-gated channel subfamily A member 1)
- KCNA6 (potassium voltage-gated channel subfamily A member 6)
- LRRC77P (leucine rich repeat containing 77, pseudogene)
- LY86 (lymphocyte antigen 86)
- LYVE1 (lymphatic vessel endothelial hyaluronan receptor 1)
- MFAP5 (microfibril associated protein 5)
- MMRN1 (multimerin 1)
- MNDA (myeloid cell nuclear differentiation antigen)
- MRC1 (mannose receptor C-type 1)
- MS4A14 (membrane spanning 4-domains A14)
- MS4A2 (membrane spanning 4-domains A2)
- MS4A4A (membrane spanning 4-domains A4A)
- MYBPH (myosin binding protein H)
- MYH11 (myosin heavy chain 11)
- MYH3 (myosin heavy chain 3)
- MYH7 (myosin heavy chain 7)
- MYH8 (myosin heavy chain 8)
- MYL1 (myosin light chain 1)
- MYL3 (myosin light chain 3)
- MYOG (myogenin)
- MYOZ2 (myozenin 2)
- OGN (osteoglycin)
- OLFM4 (olfactomedin 4)
- PI16 (peptidase inhibitor 16)
- PIK3R6 (phosphoinositide-3-kinase regulatory subunit 6)
- PLN (phospholamban)
- PLVAP (plasmalemma vesicle associated protein)
- PODN (podocan)
- POSTN (periostin)
- PPBP (pro-platelet basic protein)
- PRDX3P4 (peroxiredoxin 3 pseudogene 4)
- RAB7B (RAB7B, member RAS oncogene family)
- RANBP3L (RAN binding protein 3 like)
- RGS1 (regulator of G protein signaling 1)
- RP11-712B9.6
- RTL1 (retrotransposon Gag like 1)
- RTL3 (retrotransposon Gag like 3)
- SCN7A (sodium voltage-gated channel alpha subunit 7)
- SGCD (sarcoglycan delta)
- SIGLEC6 (sialic acid binding Ig like lectin 6)
- SLC15A5 (solute carrier family 15 member 5)
- SMYD1 (SET and MYND domain containing 1)
- SOX17 (SRY-box transcription factor 17)
- SPARCL1 (SPARC like 1)
- SPON1 (spondin 1)
- STAB2 (stabilin 2)
- STK32B (serine/threonine kinase 32B)
- TBX5 (T-box transcription factor 5)
- TMEM176A (transmembrane protein 176A)
- TPSAB1 (tryptase alpha/beta 1)
- TTN (titin)
- TXLNB (taxilin beta)
- ZNF385D (zinc finger protein 385D)
- ZNF536 (zinc finger protein 536)
